PMC8650163-Table 2.xlsx-PN Vs NN up-Unnamed 6
Homo sapiens, Enrichr library Rummagene signatures

Study: PMC8650163
Set type: gene sets mined from supplementary tables of open-access papers
Resource: https://rummagene.com/

Labelled up (21):
- HBB (hemoglobin subunit beta)
- S100A9 (S100 calcium binding protein A9)
- SPRR2E (small proline rich protein 2E)
- SPRR2B (small proline rich protein 2B)
- LCE3A (late cornified envelope 3A)
- SPRR2D (small proline rich protein 2D)
- SPRR2G (small proline rich protein 2G)
- SPRR2A (small proline rich protein 2A)
- LCE3C (late cornified envelope 3C)
- IL36G (interleukin 36 gamma)
- S100A7 (S100 calcium binding protein A7)
- LCE3E (late cornified envelope 3E)
- HBD (hemoglobin subunit delta)
- WFDC12 (WAP four-disulfide core domain 12)
- LCE3B (late cornified envelope 3B)
- S100A7P3 (S100 calcium binding protein A7 pseudogene 3)
- GPR15LG (G protein-coupled receptor 15 ligand)
- S100A7A (S100 calcium binding protein A7A)
- HAL (histidine ammonia-lyase)
- LCE3D (late cornified envelope 3D)
- SPRR2F (small proline rich protein 2F)
